Set: regulation of hydrolase activity
Species: Homo sapiens
Database: Harmonizome dataset GO Biological Process Annotations 2023
Description: Any process that modulates the frequency, rate or extent of hydrolase activity, the catalysis of the hydrolysis of various bonds, e.g. C-O, C-N, C-C, phosphoric anhydride bonds, etc. Hydrolase is the systematic name for any enzyme of EC class 3. (Gene Ontology, GO_0051336)
Link: http://amigo.geneontology.org/amigo/term/GO_0051336
Set type: biological process
Association: gene-biological process associations from curated gene annotations
Measurement: association by literature curation

Genes (72):
SERPINA5, PLXNA2, RASIP1, ALS2, FGD6, VAV3, RALBP1, RAPGEF6, PPP1R17, DAB2IP, EFNA5, NOS1, PLXNB1, ARHGAP15, SCARB2, EPHA3, PLXNB3, PLXNA3, CAMK2A, OCRL, FGD5, MRAP, PTK2, VAV2, ALS2CL,
WRN, EPHB3, NF1, PLXNB2, CHN1, SOD1, ARHGAP12, FGD1, ARHGAP27, TDG, EPHA1, CHN2, GPR137B, PLXNA1, STMN3, EPHA5, NGEF, PLXNA4, RAP1GAP, ITGB1BP1, SIPA1L1, TBC1D10B, RABGAP1, POPDC1, VAV1,
FGD3, PROM2, RAB3GAP2, ADAP2, PLXNC1, ARHGAP44, RAB3GAP1, PRKG1, CDK5RAP3, EPHA4, ARHGEF5, TBC1D15, PLXND1, CRK, ARHGAP9, NTRK2, RDX, ADAP1, FGD4, ATP5IF1, CAV1, APOA1
